# regulation of epidermis development

Organism: Homo sapiens
Source: Harmonizome dataset GO Biological Process Annotations 2025
Set type: biological process
Association: gene-biological process associations from curated gene annotations
Measurement: association by literature curation

Any process that modulates the frequency, rate or extent of epidermis development. (Gene Ontology, GO_0045682)

Genes (9):
- ELAPOR2 (endosome-lysosome associated apoptosis and autophagy regulator family member 2)
- KLF7 (KLF transcription factor 7)
- KRT10 (keratin 10)
- KRT2 (keratin 2)
- MAFF (MAF bZIP transcription factor F)
- MAFG (MAF bZIP transcription factor G)
- NME2 (NME/NM23 nucleoside diphosphate kinase 2)
- SGPP1 (sphingosine-1-phosphate phosphatase 1)
- TMEM79 (transmembrane protein 79)

Link: http://amigo.geneontology.org/amigo/term/GO:0045682
